# glomerular epithelial cell differentiation

Organism: Homo sapiens
Source: Harmonizome dataset GO Biological Process Annotations 2015
Set type: biological process

The process in which a relatively unspecialized cell acquires specialized features of a glomerular epithelial cell. Glomerular epithelial cells are specialized epithelial cells that form part of the glomerulus; there are two types, glomerular parietal epithelial cells and glomerular visceral epithelial cells. (Gene Ontology, GO_0072311)

Genes (7):
PTPRO KLF15 PROM1 WT1 FOXC2 CD24 BASP1

Link: http://amigo.geneontology.org/amigo/term/GO:0072311
